Sterols are 12-hydroxylated by CYP8B1
Rattus norvegicus, Reactome, Enrichment Map gene sets

Identifier: 10184925
Note: members projected from human orthologs

Genes (1):
Cyp8b1
